EXOSC6 (Homo sapiens): relations recorded in curated interaction databases

EXOSC6 interacts with ACOT7 (BioGRID) [PMID 35008187]; AICDA (IntAct/BioGRID) [PMID 21255825]; ANLN (BioGRID) [PMID 31586073]; ARIH2 (BioGRID) [PMID 31253590]; ARPC5 (HPRD) [PMID 15231747]; AURKA (BioGRID) [PMID 32989298]; BCL6 (BioGRID) [PMID 35008187]; BICD2 (BioGRID) [PMID 28718761]; BIRC3 (BioGRID) [PMID 30948266]; C1D (IntAct/BioGRID) [PMID 28514442, 33961781]; C1QBP (BIND/BioGRID/HPRD) [PMID 15231747]; CCNF (BioGRID) [PMID 33729478, 36114006]; CDK7 (BioGRID) [PMID 36042349]; CEP250 (BioGRID) [PMID 23443559]; CFTR (IntAct/BioGRID) [PMID 26618866]; CHPF (BIND/BioGRID/HPRD) [PMID 15231747]; CUL3 (IntAct/BioGRID) [PMID 21145461]; DCP1B (BIND/BioGRID/HPRD) [PMID 15231747]; DCPS (BioGRID) [PMID 29478914]; DDRGK1 (BioGRID) [PMID 32807901]; DIS3 (HPRD) [PMID 11719186]; DIS3L (IntAct/BioGRID) [PMID 20531386, 24981860, 26496610]; DNAJC30 (BIND/BioGRID/HPRD) [PMID 15231747]; DOT1L (BioGRID) [PMID 35850772]; DUSP13A (BioGRID) [PMID 27432908].
EXOSC6 interacts with DUSP13B (BioGRID) [PMID 27432908]; EFTUD2 (BioGRID) [PMID 28515276]; EIF3I (BIND/BioGRID/HPRD) [PMID 15231747]; EIF4E2 (BioGRID) [PMID 24981860]; ELAVL1 (BioGRID) [PMID 19322201]; ENG (IntAct/BioGRID) [PMID 31540324]; ESR2 (BioGRID) [PMID 29509190]; ESRRA (BIND/BioGRID) [PMID 15231747]; EXOSC1 (BIND/IntAct/DIP/BioGRID/HPRD) [PMID 11719186, 12419256, 15231747, 24981860, 25043052, 26496610 and 2 more]; EXOSC10 (BIND/IntAct/DIP/BioGRID/HPRD) [PMID 11719186, 15231747, 21255825, 24981860, 25043052, 29395067]; EXOSC2 (IntAct/DIP/BioGRID/HPRD) [PMID 11719186, 24981860, 25043052, 26344197, 26496610, 33961781]; EXOSC3 (IntAct/DIP/BioGRID/HPRD) [PMID 11719186, 20531389, 21255825, 24981860, 25043052, 26186194 and 3 more]; EXOSC4 (IntAct/DIP/BioGRID/HPRD) [PMID 11719186, 20531386, 24981860, 25043052, 26344197, 26496610 and 1 more]; EXOSC5 (IntAct/DIP/BioGRID/HPRD) [PMID 11719186, 24981860, 25043052, 26344197, 26496610, 33961781]; EXOSC7 (BIND/IntAct/DIP/BioGRID/HPRD) [PMID 11719186, 12419256, 15231747, 22939629, 24981860, 25043052 and 3 more]; EXOSC8 (BIND/IntAct/DIP/BioGRID/HPRD) [PMID 11719186, 12419256, 15231747, 24981860, 25043052]; EXOSC9 (IntAct/DIP/BioGRID/HPRD) [PMID 11719186, 24981860, 25043052, 26344197, 26496610]; EZH2 (BioGRID) [PMID 27634302]; FAS (BioGRID) [PMID 34917906]; FBXW7 (BioGRID) [PMID 33658012]; FOXA1 (BioGRID) [PMID 27926873]; FZR1 (BioGRID) [PMID 33306668]; GIGYF2 (BioGRID) [PMID 24981860]; GRWD1 (BioGRID) [PMID 29991511]; GSE1 (BIND/BioGRID) [PMID 15231747].
EXOSC6 interacts with H2BC10 (BioGRID) [PMID 34079125]; H2BC4 (BioGRID) [PMID 34079125]; H2BC6 (BioGRID) [PMID 34079125]; H2BC7 (BioGRID) [PMID 34079125]; H2BC8 (BioGRID) [PMID 34079125]; H3-3A (BioGRID) [PMID 36089195]; H3-3B (BioGRID) [PMID 36089195]; H4C1 (BioGRID) [PMID 30804502]; H4C11 (BioGRID) [PMID 30804502]; H4C12 (BioGRID) [PMID 30804502]; H4C13 (BioGRID) [PMID 30804502]; H4C14 (BioGRID) [PMID 30804502]; H4C15 (BioGRID) [PMID 30804502]; H4C16 (BioGRID) [PMID 30804502]; H4C2 (BioGRID) [PMID 30804502]; H4C3 (BioGRID) [PMID 30804502]; H4C4 (BioGRID) [PMID 30804502]; H4C5 (BioGRID) [PMID 30804502]; H4C6 (BioGRID) [PMID 30804502]; H4C8 (BioGRID) [PMID 30804502]; H4C9 (BioGRID) [PMID 30804502]; HBS1L (BioGRID) [PMID 24981860, 27345150]; HDGF (IntAct/BioGRID) [PMID 21907836]; IFI16 (IntAct/BioGRID) [PMID 25665578, 25693804, 31665637]; JUN (IntAct) [PMID 25609649].
EXOSC6 interacts with LARP7 (BioGRID) [PMID 29845934]; LIN28A (IntAct) [PMID 34816099]; LSM1 (BIND/BioGRID/HPRD) [PMID 15231747]; LSM7 (BIND/BioGRID/HPRD) [PMID 15231747]; LSM8 (BIND/BioGRID/HPRD) [PMID 15231747]; MAN2C1 (BioGRID) [PMID 15231747]; MAPT (IntAct) [PMID 26269332]; MCF2L2 (IntAct/BioGRID) [PMID 32203420]; MDM2 (BioGRID) [PMID 24798327]; MEN1 (BioGRID) [PMID 35850772]; MIF4GD (BIND/BioGRID) [PMID 15231747]; MNDA (IntAct/BioGRID) [PMID 25665578]; MOB3C (BioGRID) [PMID 37536630]; MOCS3 (BIND/BioGRID) [PMID 15231747]; MPHOSPH6 (BioGRID) [PMID 24981860, 26344197, 28877463, 33961781]; MRPL4 (BioGRID) [PMID 15231747]; MRPS18B (BioGRID) [PMID 15231747]; MTREX (BIND/BioGRID/HPRD) [PMID 11719186, 15231747, 24981860]; MYC (BioGRID) [PMID 36424410]; NDUFA13 (BIND/BioGRID/HPRD) [PMID 15231747]; NFX1 (BioGRID) [PMID 31059266]; NUDT21 (BIND/BioGRID/HPRD) [PMID 15231747]; OBSL1 (BioGRID) [PMID 24711643, 31343991]; PAGE4 (BioGRID) [PMID 32698014]; PALS2 (HPRD) [PMID 11719186].
EXOSC6 interacts with PHF10 (IntAct/BioGRID) [PMID 24981860]; PLEKHA4 (BioGRID) [PMID 31091453]; PRMT1 (BioGRID) [PMID 34728620]; PSMA1 (BioGRID) [PMID 26344197]; PSMA2 (BioGRID) [PMID 26344197]; PSMA3 (BioGRID) [PMID 26344197]; PSMA5 (BioGRID) [PMID 26344197]; PSMA6 (BioGRID) [PMID 26344197]; PSMB1 (BIND/BioGRID/HPRD) [PMID 15231747]; RAB3GAP2 (BIND/BioGRID/HPRD) [PMID 15231747]; RANBP9 (BioGRID) [PMID 35833506]; RBM7 (IntAct/BioGRID) [PMID 24981860, 26496610]; RECQL4 (BioGRID) [PMID 29229926]; RNF113A (BioGRID) [PMID 35819319]; SNCA (BioGRID) [PMID 36634849]; SNRNP35 (HPRD) [PMID 15231747]; SNRNP70 (BioGRID) [PMID 29802200]; SNW1 (IntAct) [PMID 20467437]; SOD1 (IntAct/BioGRID) [PMID 29128334]; SOX2 (BioGRID) [PMID 34732716]; SRSF3 (BIND/BioGRID/HPRD) [PMID 15231747]; STAU1 (BioGRID) [PMID 36232890]; TAF6L (HPRD) [PMID 15231747]; TAGLN (IntAct) [PMID 32774160]; THOP1 (BioGRID) [PMID 24981860].
EXOSC6 interacts with TOP3B (BioGRID) [PMID 35748872]; TRIM67 (BioGRID) [PMID 36215168]; TUFM (BioGRID) [PMID 15231747]; UPF2 (BIND/BioGRID) [PMID 15231747]; WWP2 (BioGRID) [PMID 31048545]; XRN1 (BIND/BioGRID/HPRD) [PMID 15231747]; ZC3H18 (BioGRID) [PMID 29298432]; ZCCHC8 (BioGRID) [PMID 24981860]; ZFP36 (BIND/BioGRID/HPRD) [PMID 15231747]; ZRANB1 (BioGRID) [PMID 35944360].
EXOSC6 is affected by magnesium(2+) (IntAct) [PMID 14681455, 17174896, 20531386, 23352926, 23439679, 23910895 and 2 more].
EXOSC6 is in a complex with DIS3 (IntAct/CORUM) [PMID 11719186, 14681455, 17174896, 20531386, 23352926, 23439679 and 3 more]; DIS3L (IntAct/CORUM) [PMID 14681455, 17174896, 20531386, 20531389, 23352926, 23439679 and 3 more]; EXOSC1 (IntAct/CORUM) [PMID 11719186, 14681455, 17174896, 20531386, 20531389, 23352926 and 4 more]; EXOSC10 (IntAct/CORUM) [PMID 11719186, 14681455, 17174896, 20531386, 20531389, 23352926 and 4 more]; EXOSC2 (IntAct/CORUM) [PMID 11719186, 14681455, 17174896, 20531386, 20531389, 23352926 and 4 more]; EXOSC3 (IntAct/CORUM) [PMID 11719186, 14681455, 17174896, 20531386, 20531389, 23352926 and 4 more]; EXOSC4 (IntAct/CORUM) [PMID 11719186, 14681455, 17174896, 20531386, 20531389, 23352926 and 4 more]; EXOSC5 (IntAct/CORUM) [PMID 11719186, 14681455, 17174896, 20531386, 20531389, 23352926 and 4 more]; EXOSC7 (IntAct/CORUM) [PMID 11719186, 14681455, 17174896, 20531386, 20531389, 23352926 and 4 more]; EXOSC8 (IntAct/CORUM) [PMID 11719186, 14681455, 17174896, 20531386, 20531389, 23352926 and 4 more]; EXOSC9 (IntAct/CORUM) [PMID 11719186, 14681455, 17174896, 20531386, 20531389, 23352926 and 4 more]; MPHOSPH6 (CORUM) [PMID 20531389].